Organism: Homo sapiens
Source: Enrichr library Rummagene transcription factors
Set type: gene sets mined from supplementary tables of open-access papers
Resource: https://rummagene.com/

Genes (31):
- ACVR2A (activin A receptor type 2A)
- ANKRD50 (ankyrin repeat domain 50)
- ASB3 (ankyrin repeat and SOCS box containing 3)
- BARX2 (BARX homeobox 2)
- BCL11A (BCL11 transcription factor A)
- CABCOCO1 (ciliary associated calcium binding coiled-coil 1)
- CHD7 (chromodomain helicase DNA binding protein 7)
- CLCC1 (chloride channel CLIC like 1)
- CMKLR2 (chemerin chemokine-like receptor 2)
- CXXC1 (CXXC finger protein 1)
- EFEMP1 (EGF-like fibulin extracellular matrix protein 1)
- ELAVL2 (ELAV like RNA binding protein 2)
- FANCL (FA complementation group L)
- GPR75-ASB3 (GPR75-ASB3 readthrough)
- GRM7 (glutamate metabotropic receptor 7)
- KCNJ4 (potassium inwardly rectifying channel subfamily J member 4)
- LRMDA (leucine rich melanocyte differentiation associated)
- NREP (neuronal regeneration related protein)
- PIP4K2A (phosphatidylinositol-5-phosphate 4-kinase type 2 alpha)
- RAPGEF4 (Rap guanine nucleotide exchange factor 4)
- RBSN (rabenosyn, RAB effector)
- SC5D (sterol-C5-desaturase)
- SEZ6L2 (seizure related 6 homolog like 2)
- SLC24A2 (solute carrier family 24 member 2)
- SPON1 (spondin 1)
- TGFBR2 (transforming growth factor beta receptor 2)
- TIE1 (tyrosine kinase with immunoglobulin like and EGF like domains 1)
- TSPAN15 (tetraspanin 15)
- UST (uronyl 2-sulfotransferase)
- VRK2 (VRK serine/threonine kinase 2)
- ZNF407 (zinc finger protein 407)

Gene list: PMC3573965-1471-2407-12-422-S1.pdf-1-MSC MSC
Study: PMC3573965
